# RORB (RAR related orphan receptor B)

Organism: Homo sapiens
Source: ChEA3 tissue library, brain
Content: genes co-expressed with the factor in samples of this tissue

Co-expressed genes (299):
MEF2C, NEGR1, IPCEF1, GABRB2, KCNQ5, CADM2, GRIN2A, KCNS2, KCNC2, FRMPD4, TMOD2, KCNA2, PIK3R1, GABRA1, HLF, KCNH5, SCN1A, NECAB1, SLC24A2, REPS2, SCN2A, CREG2, KCTD16, FBXW7, SLC4A10,
PTPRT, MYO5A, KCNMA1, PLCB1, SORL1, SV2B, NRXN1, PEX5L, VSNL1, RXFP1, STXBP5, ZNF365, SPARCL1, HTR2A, TRHDE, HCN1, DLGAP1, STXBP5L, RGS7BP, GRM5, CDKL5, CHN1, KCNH1, HIVEP2, LSAMP,
DLG2, SYT1, SMARCA2, OXR1, GRIA2, PRKCB, ATRNL1, AK5, NAPB, C11orf87, GDA, ANK2, KCNB1, MRTFB, VSTM2A, FRRS1L, FMN1, DOCK3, SCN8A, CBLN2, GLS, SHC3, SYT16, PRKACB, ATXN1,
AKAP11, AJAP1, NR3C2, CALM1, THRB, ARHGAP20, ERICH3, LONRF2, GABRG2, EPS15, GRIN2B, SAMD12, ITPR1, BTBD8, NALCN, LRFN5, CACNB4, RGS4, GRIA3, ATP2B2, FUT9, KIAA1549L, NAP1L2, GABRA2, TACC1,
ZNF483, CNTN1, RIMS1, PURA, GABRA4, CHL1, MYCBP2, OPCML, KRT222, PSD3, MAPK10, SPTBN1, SLC8A1, ADAM22, RASGRF2, CNKSR2, ARHGAP26, GPRASP1, STEAP2, SERPINI1, RAPGEF4, GPM6A, UNC13A, ARHGEF9, DCLK1,
BRINP2, PREPL, ARHGEF12, KCNV1, PNMA2, MAP2, C1orf115, ACSL6, ARFGEF3, CHRM3, KIF5C, UNC13C, PCLO, GUCY1A2, LRRK2, ATP2B1, DNM3, UNC80, SGTB, KALRN, CPEB3, ST8SIA3, ATP6V1C1, PRKCE, RAPGEF5,
NLK, HS6ST3, LMBRD2, ATP9A, MYRIP, SGIP1, TTLL7, PPFIA2, SNAP25, RBFOX1, DNAJC6, SYN2, RYR2, FAM169A, ADGRB3, OTOGL, TNR, PDP1, HERC1, CAMK2A, KIF3A, PCDH9, TAFA2, LMO3, RAPGEF2,
GFOD1, RGS7, ARHGAP32, GABRG1, CHIC1, MAP3K5, LNX1, SLC7A14, VXN, LRP1B, GABBR2, MBNL2, PDZD2, LDB2, DIRAS2, JAKMIP1, IDS, SATB2, YWHAG, PDE4DIP, TAFA1, SYNE1, ANKS1B, PLPPR4, CRACDL,
C1QL3, OLFM1, MICU3, CLVS2, DOCK9, OSBPL1A, PPP3R1, HPCAL4, PJA2, NTRK3, UBR3, VPS13D, PHF24, CDK14, TLCD4, ADCY1, TMEM132B, ENC1, EFR3A, GUCY1B1, LRRC7, NETO1, PPP3CA, FLRT2, MAP1A,
DCAF6, PPARGC1A, ANK3, ROS1, CYRIA, DGKI, LMO4, CSRNP3, GPR179, LMTK2, CLASP2, DOK6, HTR1F, HSPA12A, ARAP2, LRRTM2, ZDHHC23, PTER, NSF, PAK1, TCEAL6, AKT3, ATP2B3, BMPR2, TLN2,
PI4KA, OPTN, ASTN1, NBEA, SLC60A1, NR1D2, TRIM2, ADCY2, TESPA1, CCDC85A, SLC1A2, RAB3C, DNAJB14, SERTM1, MCF2L2, MTURN, NIPAL2, ARHGAP21, SLC2A13, SMIM43, CACNA2D1, PPP2R2C, ZNF25, TRIM37, CTNNA2,
PRNP, KBTBD11, NTM, PAK3, AAK1, HOMER1, PPM1A, SPTAN1, IGIP, GABARAPL1, ERC2, SLC1A1, DLGAP2, RTN3, GPR158, MOAP1, B3GALT2, CLIP4, PTPN4, INPP4A, SECISBP2L, CBLN4, CSMD1, PRKAR1A
